# attachment of telomeric heterochromatin to nuclear envelope

Organism: Schizosaccharomyces pombe
Source: Gene Ontology annotations
Aspect: biological process
Evidence codes: IMP mutant phenotype

The process in which physical connections are formed between sub-telomeric heterochromatin and the nuclear envelope facilitating bouquet formation.

Genes annotated directly (3):
- fft3 (protein Fft3): involved in, IMP PMID:25798942
- lem2 (LEM domain nuclear inner membrane protein Heh1/Lem2): involved in, IMP PMID:22540024; IMP PMID:26744419
- man1 (LEM domain-containing protein Man1): involved in, IMP PMID:22540024

Identifier: GO:0140698
Parent terms: is a chromosome attachment to the nuclear envelope
